# monoatomic cation channel activity

Organism: Caenorhabditis elegans
Source: Gene Ontology annotations
Aspect: molecular function
Evidence codes: IBA biological aspect of ancestor; IEA electronic annotation; IMP mutant phenotype; ISS sequence or structural similarity

Enables the energy-independent facilitated diffusion of a monoatomic cation through a transmembrane aqueous pore or channel.

Genes annotated directly (6):
- trp-1 (Transient receptor ion channel domain-containing protein;Transient-receptor-potential-like protein): enables, IEA
- nca-2 (Ion transport domain-containing protein): enables, IEA; IBA
- unc-80 (Protein unc-80): enables, IMP PMID:17825559; IBA
- unc-77 (Sodium leak channel NALCN): enables, IEA; IBA
- F17C8.6 (Rx_N domain-containing protein): enables, IEA
- unc-8 (Degenerin unc-8): enables, ISS PMID:9010209

Genes annotated directly: enables, IBA (9):
ced-11, clhm-1, F13B12.3, gon-2, gtl-1, gtl-2, trpl-2, trpl-3, trpl-4

Further genes annotated to more specific terms (196):
eat-2 egl-23 acd-2 B0310.1 asic-2 twk-11 pbo-6 otpl-4 ocr-2 deg-1 kvs-5 egas-2 twk-16 kcnl-3 unc-103 egas-3 T26E3.7 che-6 delm-2 twk-4 twk-26 delm-1 del-6 otpl-6 unc-58
asic-1 mcu-1 twk-5 acr-21 ocr-1 del-3 acr-11 otpl-2 twk-3 atp-2 del-1 ccb-2 lev-8 twk-31 ocr-3 cng-1 twk-25 asb-1 unc-63 atp-5 acr-7 lgc-27 del-4 twk-23 kcnl-2
unc-2 egas-1 tax-4 unc-68 tax-2 irk-1 pbo-5 kcnl-4 acr-6 otpl-5 twk-35 kvs-3 del-8 acr-14 twk-34 lgc-25 lov-1 lgc-4 kqt-3 mec-4 twk-12 ocr-4 twk-40 ncx-4 twk-47
K11H12.8 del-5 otpl-8 shl-1 kcnl-1 ccb-1 otpl-1 ncx-5 acr-17 acr-15 twk-43 twk-49 twk-44 irk-3 twk-10 egl-2 twk-24 degl-2 tag-120 slo-2 tric-1B.1 acd-3 tric-1B.2 degt-1 R53.4
unc-29 pezo-1 unc-36 del-9 asb-2 kqt-1 xbx-6 unc-38 otpl-3 shw-1 spe-41 exp-2 R04F11.2 orai-1 acd-5 itr-1 twk-32 lgc-20 acr-2 kvs-2 twk-36 acd-1 R05D3.6 twk-14 sup-9
slo-1 tmc-1 trp-4 del-10 tmbi-4 twk-39 twk-48 ZC262.5 twk-46 twk-2 atp-1 lgc-21 twk-33 kvs-4 twk-45 twk-37 asg-2 irk-2 del-7 asg-1 F58F12.1 twk-22 lgc-22 egl-36 twk-28
twk-1 trp-2 flr-1 cng-2 lev-1 egas-4 acr-25 acr-19 atp-6 twk-30 twk-29 cng-3 acr-8 otpl-7 twk-42 pkd-2 twk-18 acd-4 F22B5.10 twk-13 kqt-2 lgc-26 twk-7 hpo-18 degl-1
egl-19 twk-8 acr-18 acr-9 tag-180 Y69A2AR.18 atp-3 mec-10 twk-9 twk-6 shk-1 kvs-1 acr-10 Y42H9AR.2 twk-21 shw-3 unc-105 acr-16 stg-1 acr-3 pept-3

Identifier: GO:0005261
Synonyms: cation diffusion facilitator activity
Parent terms: is a monoatomic ion channel activity; is a monoatomic cation transmembrane transporter activity
Child terms with annotated genes: calcium channel activity (30); potassium channel activity (75); sodium channel activity (32); proton channel activity (26); voltage-gated monoatomic cation channel activity (76); temperature-gated cation channel activity (2); ligand-gated monoatomic cation channel activity (79); mechanosensitive monoatomic cation channel activity (1)
